Set: positive regulation of cell death (GO:0010942)
Species: Drosophila melanogaster
Database: FlyEnrichr library GO Biological Process 2018
Set type: genes annotated to a Gene Ontology biological process

Genes (20):
- Atx2 (Ataxin-2)
- ben (bendless)
- Buffy (buffy)
- cd (cardinal)
- cn (cinnabar)
- Csk (C-terminal Src kinase)
- Debcl (Death executioner Bcl-2)
- Dronc (Death regulator Nedd2-like caspase)
- Fmr1 (Fragile X messenger ribonucleoprotein 1)
- grim (grim)
- Mdh2 (Malate dehydrogenase 2)
- MED24 (Mediator complex subunit 24)
- p53 (p53)
- Rheb (Ras homolog enriched in brain)
- Sec61alpha (Sec61 alpha subunit)
- Srrm1 (Serine-arginine repetitive matrix 1)
- Synj (Synaptojanin)
- v (vermilion)
- vimar (visceral mesodermal armadillo-repeats)
- wg (wingless)
